Organism: Schizosaccharomyces pombe
Source: Gene Ontology annotations
Aspect: molecular function
Evidence codes: EXP inferred from experiment; IBA biological aspect of ancestor; IDA direct assay; IEA electronic annotation; ISS sequence or structural similarity; NAS non-traceable author statement

Genes annotated directly (17):
- alp7 (kinetochore-associated protein Alp7): enables, IDA PMID:16481403; IDA PMID:19879140
- ase1: enables, IDA (part of negative regulation of plus-end directed microtubule sliding) PMID:21892183; IEA; IBA
- cut7: enables, IDA PMID:30659798; IEA
- dis1: enables, EXP PMID:27872152; IDA PMID:9078390; IBA
- klp2: enables, IDA PMID:19430466; IEA; IBA
- klp5: enables, IDA PMID:19037096; IEA; IBA
- klp6: enables, IDA PMID:19037096; IEA; IBA
- mal3 (microtubule-binding protein Mal3): enables, IDA PMID:11102508; IDA PMID:15665379; IEA
- mmb1: enables, IDA PMID:21856157
- ndc80 (protein Ndc80): contributes to, IDA PMID:28502666
- nuf2 (protein Nuf2): contributes to, IDA PMID:28502666
- pkl1: enables, IDA PMID:19838064; IDA PMID:8898367; IEA; IBA
- spc24 (protein Spc24): contributes to, IDA PMID:28502666; IBA
- spc25 (Ndc80 complex subunit Spc25): contributes to, IDA PMID:28502666
- ssm4 (dynactin microtubule-binding subunit, p150-Glued Ssm4): enables, ISS
- tea2: enables, IDA PMID:15665379; IEA
- tip1 (CLIP170 family protein Tip1): enables, IDA PMID:11007487

Genes annotated directly: enables, IEA; IBA (5):
klp9 ppc89 klp8 mcp1 klp3

Genes annotated directly: enables, IBA (6):
alp14, cdc31, dnm1, msp1, peg1, vps1

Complexes and other annotated entities (2):
- DASH complex: enables, NAS PMID:16079914
- Klp5-Klp6 kinesin complex: enables, NAS PMID:11967147

Further genes annotated to more specific terms (10):
- dad1 (DASH complex subunit Dad1)
- mod21 (gamma tubulin complex GCP5 subunit Mod21)
- alp4 (gamma tubulin complex GCP2 subunit Alp4)
- alp16 (gamma tubulin complex GCP6 subunit Alp16)
- alp6 (gamma tubulin complex GCP3 subunit Alp6)
- gfh1 (gamma tubulin complex GCP4 subunit Gfh1)
- nsk1
- spc7 (outer kinetochore KNL network protein, KNL-1 family member, blinkin, Spc7)
- dad3 (DASH complex subunit Dad3)
- alp11 (tubulin-specific chaperone cofactor B)

GO term: microtubule binding
Binding to a microtubule, a filament composed of tubulin monomers.
Identifier: GO:0008017
Parent terms: is a tubulin binding
Child terms with annotated genes: microtubule plus-end binding (10); microtubule minus-end binding (5); microtubule lateral binding (2)
